Organism: Sus scrofa
Source: Gene Ontology annotations
Aspect: cellular component
Evidence codes: IBA biological aspect of ancestor; IEA electronic annotation

Genes annotated directly (1):
- ISY1 (ISY1 spliceosome associated protein): part of, IBA

Genes annotated directly: part of, IEA (28):
AQR, BCAS2, CASC3, CDC40, CRNKL1, CWC15, CWC22, DHX8, EFTUD2, EIF4A3, LOC100624586, MAGOH, PPIL1, PRKRIP1, PRPF19, PRPF8, RBM8A, SLU7, SNRNP40, SNRPA1, SNRPD1, SNRPE, SNRPF, SNRPG, SNW1,
SRRM2, SYF2, XAB2

Further genes annotated to more specific terms (1):
PRPF18

GO term: post-spliceosomal complex
A spliceosomal complex that is formed following the second splicing event and contains the spliced product, the excised intron, and three snRNPs, including U5.
Identifier: GO:0071020
Parent terms: is a spliceosomal complex
Child terms with annotated genes: U2-type post-spliceosomal complex (1)
